# b cell mediated immunity

Organism: Homo sapiens
Source: Harmonizome dataset GO Biological Process Annotations
Set type: biological process
Association: gene-biological process associations from curated gene annotations
Measurement: association by literature curation

Any process involved with the carrying out of an immune response by a B cell, through, for instance, the production of antibodies or cytokines, or antigen presentation to T cells. (Gene Ontology, GO_0019724)

Genes (15):
CD74, ZP3, BCL10, EXO1, SLA2, BCL3, IRF7, TLR8, CD27, HLA-DQB1, HSPD1, FAS, FCER1G, MSH2, PRKCD

Link: http://amigo.geneontology.org/amigo/term/GO:0019724
